# IX, left, lateral hemisphere

Organism: Homo sapiens
Source: Harmonizome dataset Allen Brain Atlas Adult Human Brain Tissue Gene Expression Profiles
Set type: tissue
Association: gene-tissue associations by differential expression of gene across tissues
Measurement: gene expression by microarray

High expression (1644):
SNORD14E, NBPF11, NBPF15, TYR, ZNF566, MALAT1, DEFA3, ZBTB14, HSPA1A, UBC, BPTF, OXSR1, HSPA1B, ACVR2B, ZFY, IQCC, PAGR1, BCL2L15, SUSD6, LRRC37BP1, KIF1B, RBM15, PUM2, RAX2, MIR4453HG,
POFUT3, DCAF1, KDM4C, LINC01560, PCDHA8, ZBTB34, C3orf62, ATAD5, ZNF442, KDM1A, GOLGA8A, SNW1, SESN1, SETD2, ZNF304, VCAN, ESCO1, NKTR, HNRNPU, SVEP1, RNF146, MED13L, FIGNL1, PRRC2C, LOC100131289,
SIRT1, ANKHD1, EPB41L5, NEMP1, BTBD7, PRSS55, SOCS5, TOP2B, USP15, ZNF175, NUP98, YY2, TARDBP, ZHX3, JMJD7-PLA2G4B, CTDSP2, C2CD5, LOC100132705, SEMA3G, WDR33, RALGAPB, ZBED4, HNRNPM, RC3H1, UHRF2,
BICRAL, TOPORS, PER3, RIOK2, TMEM161B, ZNF501, ATAD2B, ZNF439, TAF2, FAM193A, MED23, EPC1, NUP58, HAUS3, RNF111, SRSF11, PAXIP1, ACSS2, NHEJ1, WAC, MAML1, PTPN18, RPS6KB1, PDCD7, USP32P2,
SMC3, C18orf15, PRKAB2, LOC731157, MTERF1, RBM25, NSD1, BARX2, SPEN, ZNF589, ABLIM1, MAGEE2, EMC3-AS1, ZFC3H1, NANOG, GCN1, IQSEC3P3, MCPH1, VPS26A, ANKRD12, USP47, ARID4B, PNISR, UTP14C, ARID2,
DESI2, SPOP, TAS2R5, PRIM2, YJU2B, ZNF112, MKNK1, LHFPL6, ARL17A, TCEA2, TFB1M, CHD1, ANKRD28, ZRANB1, BRD1, RHOXF1, ALDH1L2, SASS6, PRDM1, H3-3B, ITGB1BP2, RLF, SUPT16H, KRIT1, KHDC4,
PWWP2A, FKBP14, DET1, ZNF611, TTTY10, U2SURP, TGS1, APAF1, SF1, ZMYM1, HECTD1, USP37, USP44, AKAP1, ANKRD36C, EP300, OR2L8, AMY2A, NPAS4, DENND4C, GPATCH8, MBTD1, ABO, HPS4, NUP153,
KLRB1, PCDHGB8P, TDRD6, PRPF39, NBPF10, NUP160, NBPF8, CTCF, ARMC8, DOP1A, TRA2B, FAM27E5, CTBP2, PRRC1, SLC26A5, VPS53, PILRB, REV1, LOC100129616, LRCH3, NRG4, ICE2, MSANTD2, FAM135A, FANCM,
MYO1C, SEC24B, ZNF292, JMJD1C, TTC17, KIF20B, NBPF1, LTBP3, RBM39, ZC3H11A, BCLAF1, ZMYM6, SLC22A5, CAPN15, PLK1, ARF6, TBC1D20, PPFIA1, USP49, GLB1L3, CCNL1, LYST, NR1D2, CCT8, LINC00623,
DPH6, NFIA, RINT1, APPL1, RMP64, GAPVD1, ZNF248, SLTM, INTS10, TRAPPC11, LINC00115, ZNF236, MEG3, PDE12, AHCTF1, RRN3, BDP1, PPIG, PHC3, ERCC3, ZNF429, LOC100131510, NCAPD3, SLC2A12, SECISBP2,
BOD1L1, PRSS30P, AKAP8L, PLCG1, IPO5P1, KATNBL1, OBI1, FOXN3, OR2L2, PALB2, STAG2, METAP2, NUP42, ZNF90, PRPF38B, TBCCD1, ZNF200, HARS2, SCN2A, HERC2P4, POGZ, RBAK, BTG1, ZNF180, CCDC144NL,
SETD5, OR2L3, USPL1, HYCC2, TUBGCP3, RALGAPA2, RAF1, SETDB1, GIT2, EXOG, CRYZL1, BRWD3, MORC3, RPIA, RAMAC, PILRA, RBBP6, SLAIN2, LOC157562, USP6, PCF11, TARBP1, CALML4, ZNF384, PCMTD2,
ERP44, KDM5B, PSIP1, TBC1D23, SLC2A11, PDE4DIP, DDIT4, CHD7, LURAP1L, DDX47, BBS10, AMY1B, SS18L1, EMSY, ANAPC10, HNRNPA3, XRN1, LOC100289230, PRKDC, NGDN, YIPF7, CNNM4, SRSF1, ZNF300, PRKAB1,
TBP, NUP205, CCDC144A, CNOT6, ADAMTS16, HNRNPD, RBM26, ZIK1, NPAT, LOC100288367, LOC441728, NOM1, LAMA5, SCAF8, GFOD3P, TBC1D2B, CIART, CWF19L1, H4C5, LOC114224, SON, H4C3, COG2, GNRH1, TTC7B,
RBM4B, ZNF776, PCGF3, LCOR, DCP1B, XPO4, GALNT7, ASB7, NAB1, RBMX2, FNBP4, LOC643441, RFXAP, PLXNB2, IGIP, ZRANB2, FBXO4, HMGXB4, QRICH1, MCMBP, GPATCH1, AKAP9, PKN2, GOLT1B, ZXDC,
ZSWIM1, PLG, NOL11, KRTAP4-2, ZNF845, USP34, INO80, LOC100287825, PAN3, SSH1, SRSF10, CNOT6L, DENND4A, NRIP1, ILF3, PROSER1, UBR4, RPL18, LOC100133299, USP39, RSF1, CASP3, ZCCHC4, TRMT44, CCDC117,
ZSCAN9, RCOR1, ABCA5, LOC100130357, MRNIP, MGC27382, ARSK, PURG, MRPS5, TTF1, THOC2, MROH8, CST6, FLJ45513, RALGPS1, ATOSA, COL13A1, RBM4, MEPCE, PAN2, LYSMD3, TENT4A, SART3, GLCE, QSOX2,
MICU2, ZNF211, ZNF781, EPC2, LINC00667, MRFAP1L1, LSM14A, ZNF596, POU2F1, NVL, LOC100128174, SENP7, H2BC21, RRM1, POLR3F, MON2, CHD1L, STK38, ANKRD10, GTF2E2, TET1, NUCLEOLIN, NBEAL2, SMG1P1, NUP210,
USP9Y, ZNF655, PCDHGB6, INSR, ZBED8L, KLHL20, NAPRT, L3HYPDH, MYNN, NRF1, H3-5, BMP4, RALGDS, FCHO2, PPP4R3A, RREB1, CLK2, RCOR3, CDK12, ZNF761, KIAA2013, NSUN2, PARG, ZNF670, CHIC2,
PUS7L, SHPRH, PCDHGB7, POLA2, FBXO38, PAG1, ALG10B, ZC3H6, H3C13, LOC90834, TPR, DENND6A, URB2, CCNT2, HNRNPA3P1, TXNL4B, VPS45, HDAC6, SNRK, ZNF507, RELCH, ARNT, PURA, SLC44A3, ZBTB11,
SMARCD2, AXIN2, PRC1, BRME1, CHSY1, LOC100133315, ICE1, PHIP, PDZD7, WDCP, NXF1, ADAM9, DDX43, CCNE1, KAZN, ZNF300P1, MFAP1, ZKSCAN8P1, SRRM1, PLGLB1, FUS, TEKT3, BEST3, AQR, COIL,
ARFGEF3, CSGALNACT2, POLG2, RBM17, SPIN3, C20orf203, SERBP1, FBXO25, SF3B2, DNASE1, AP4B1, GCC1, TOP3B, ING3, MAP3K6, MSH6, COX10, SMURF2, FEM1C, ZNF430, USP42, PRIMPOL, EED, FANCA, GALNT5,
BMS1P1, TFCP2, KRAS, ZNF407, PI4KB, NSMAF, LMAN2L, PPWD1, CLK4, GOLGA3, CASP8AP2, MFAP3, AFF4, ZNF337, RBM12B, CNOT4, NBPF3, EEF1AKMT2, ZNF830, CAND1, ZNF22, SUMO4, BAG5, CEP95, ZNF564,
RBM45, ZNF100, TMCO6, RESF1, WDR89, LEO1, TAF4, CCDC93, YEATS2, MED1, USP48, NUP155, TXNDC11, XPNPEP1, MLH3, YY1, SLC10A5, RUFY2, POLR2B, PCNX2, RDM1, ANGPTL7, CROCC, MCMDC2, PCBP4,
POM121L9P, GON4L, AMBRA1, MAT2A, CARINH, NR2C1, CTC1, PIAS1, TRIM47, TTTY15, METTL3, SLC43A3, LOC646870, CLIP1, WAPL, DCAF5, PCDHGB4, MED12, FAM13A, KNTC1, CLK3, ZNF473, LOC729732, KMT2E, SIRT4,
FOXJ2, ZNF518A, SLC37A3, ERCC5, TMEM62, DNMBP, FAM218A, TENT4B, PHF3, MTO1, SPATC1, KBTBD8, KMT5B, NUFIP2, TLL1, PLGLB2, ZBTB10, SBNO1, ERCC6L2, MBD4, LOC100287869, LUC7L2, CREBZF, EIF2A, ZNF451,
NPIPB15, DNM3, TMEM81, CNPPD1, BTAF1, PARP16, ZBTB44, CUZD1, GPHN, ZRSR2, RNF112, ZNF836, HNRNPH3, ALG10, LUC7L3, EIF4B, ZC3H7A, ZNF568, WDR11, PDPR, UTP3, TAS2R4, TPCN1, CALN1, ZNF343,
DSTYK, SLC38A9, PHAX, SUPT7L, FBXO5, NR3C1, IL16, PHF2, UPF3B, KBTBD12, INTS6L, CLEC4G, DHX35, IER2, CCDC183, CIRBP, SPON2, MBTPS2, KLHDC4, KDM5A, CCNJ, RELN, THUMPD2, PHTF1, NCOA3,
ANK3, MYO15A, ZNF823, ZFP37, GPR135, CATSPER2, SUN1, BAZ2A, CUL3, ZNF207, RAPGEF6, TMEM39A, PTCHD1, TTI1, SMC6, SUPV3L1, AGL, CIPC, DGLUCY, PCDHGA5, AFG2A, CD2AP, CKMT1B, HNRNPA1, LTA4H,
ARRDC3, SYNJ2BP, LOC649294, HNRNPDL, MAP3K1, ZNF700, REL, MTMR8, NUMA1, KBTBD3, KANSL3, RMND5A, CCNP, ULK2, HNRNPH1, UTP6, OSER1, NKAPD1, MGC27345, LOC100289026, ZNF182, NMUR1, ATF7, NISCH, TMPO,
TRIM44, LOC644135, STAG1, RPA1, ZNF266, TIAL1, MYH3, DHX9, LMNB1, ZNF26, SMC5, NUP107, HGFAC, KRABD2, METTL14, LOC100288893, ZFYVE26, BAZ2B, ARSJ, SEC24A, ZW10, ZNF644, IRF2BP2, RBM7, MACF1,
BEND3, UQCC4, PIGG, MLLT10, ZFP14, MTF2, MYO5C, ZNF767P, BTN2A2, CRTAM, BSDC1, CEP44, METTL17, SEC31B, SLC25A34, EIF2S2, KDM5D, RRM2, BRD10, VIRMA, CCDC89, FGF5, PDS5A, MALT1, F2,
MICAL2, IBTK, SRCIN1, RBM14, C2CD3, CABIN1, NT5C3A, LAS1L, NCOA6, SYNE1, EIF4A3, CUL4B, CCAR1, CSPP1, LIN7C, MYEF2, ZNF577, FOXO3, CWF19L2, ZNF567, FAF2, LOC653513, UNC80, CTR9, TRIM33,
H3Y1, ENTPD7, SLC9A1, ZSCAN25, TP53INP1, CYB5R4, LINC01530, NSD3, PIGU, CCNL2, ALPL, RUMY4, FRMD6, GRIK2, SLC71A3P, OGA, SLC10A2, LOC100287049, CUL4A, ZNF37BP, ZNF774, H2BW2, ZNF682, ALS2, YTHDF1,
SNRNP200, TBL1XR1, DIPK2A, B4GALT1, DRAM2, KDM6A, SBF2, DROSHA, AHI1, ZSCAN26, KCTD3, SSRP1, PRPF3, C10orf62, RPS4Y2, SPINT1, SMG7, LOC151174, LOC283588, DDX11L5, SRRT, AEBP2, REV3L, BIVM, ATP11B,
CTBP2P4, ZDHHC21, MTERF2, ADD3, MAPK14, NCOR1, CSNK1A1, SREK1IP1, ARL5A, SYCP3, PBRM1, ZNF281, ARL5B, TAF3, PCBP1, ZBTB40, SLC16A9, SMCHD1, RBM27, CATSPER2P1, RSBN1L, LINC00467, SLC26A8, ANKRD6, PIGA,
TRIM9, CNOT2, IGSF9B, ZNF148, FAM13A-AS1, LINC00615, DDX42, NUP54, FAM120B, FBXW2, MGC70870, CCDC186, LOC441268, NSMCE4A, ANKZF1, ZNF280D, MED24, AGAP11, POLE, LMBRD1, LRIG2, RSBN1, DIDO1, NFRKB, CEP68,
TMEM128, MGC16142, KLF11, MCU, UPF1, H4C1, KAT6A, CHD4, EXOC4, KCNJ3, OXA1L, SCMH1, ASNSD1, EPG5, PAPOLB, GGNBP2, ZNF599, TRIM50, PKN3, SPTY2D1, CRAMP1, KIAA0586, MTBP, ARIH2, ZNF585A,
NAA15, FBXW10, CPLANE1, PCGF6, G2E3, UBXN7, ZNF514, ZBTB41, TAF5, LOC730268, FBXL4, DHX32, ZBED5, SLC25A43, NAA16, ZNF282, SMC1A, FREM1, SLC25A41, CREB1, NPIPB4, ERC1, THAP2, KRT18, TRIM32,
THAP6, SHLD1, ALOX5, DTWD2, B4GALNT4, H3C8, ZNF681, TMEM129, MAP3K2, IKZF2, OTUD4, SLC75A1, CGN, EBLN2, RANBP1, ABCA17P, PLXNA2, DUS2, TRMT11, TCAM1P, TCP10L, HERC2P2, SKI, GPLD1, SLC25A27,
SLC9D1, STYX, SNRNP35, SART1, ZNF493, EXOSC8, JMJD7, SEC23B, HSF4, ZMYM5, ZFPM2, PDE7A, TASOR2, MFSD6L, TGDS, RANBP10, CUL7, FAM156A, LMBR1L, KHDRBS1, ZNF205-AS1, FMR1, DICER1, KIDINS220, DNAJB5,
ZNF441, PER2, NREP, DIS3, MICB, MIEF1, L1TD1, RAB3IP, ANP32E, DUSP16, EIF2B1, SMAD1, IVD, LPCAT3, PM20D2, CPSF6, AGO3, RPGR, SYNE2, ETAA1, ZNF528, GABPB1, ALMS1, ALG6, FBXW10B,
ZNF551, LOC645937, CRB1, HHIPL2, TPRA1, MEIS1, USP7, ZCCHC7, PDXDC2P, RBL2, TULP3, SETX, CAMSAP1, RIF1, INTS6, ATF7IP, FAM221A, BRD8, PTX3, HDHD3, PTEN, PDK1, MCM2, ASH1L, ZSCAN23,
XPA, PECR, STAM, POM121L1P, MST1P2, GEMIN4, PRPF38A, ZNF302, LOC100132261, DHX38, H2BC18, PGBD3, KLRA1P, CKMT1A, CFLAR, SVBP, NINL, ELOA, SNRNP48, MCM6, BCL6, DEPDC1, TOB2, ATRX, FAM24B,
DKFZP586I1420, CARMIL1, RSAD1, ANKFY1, CEP78, ZNF250, PWP1, TCERG1, MPHOSPH9, KDM3B, ZNF562, SLC2A14, UGDH, IPO9, MGAT4A, KIN, CSTF2, ZNF235, NUP133, TSLIG3B, RNF43, MARCKS, MXD1, ZBTB38, BTBD3,
MTRF1, ELP4, MYT1, LCLAT1, GNPAT, ORC4, ZNF492, BRD2, PPM1B, IL11RA, FBXW11, ZNF669, JARID2, ZNF840P, NPM1, DDX56, VEPH1, ARID1A, GTF3C5, COL27A1, ZBTB39, FAM219B, TBC1D3F, SMCP, PLAG1,
PELP1, H2BC8, RPL23AP32, LOC729915, ELMO2, H3C1, LPAR3, ECD, HERC2, ZNF765, NDP, ORM1, YTHDC1, FANCD2, CENATAC, RBL1, ZNF678, PRP4K, ZBTB8A, CSK, SYT14, PRKY, XRRA1, NAT9, SIN3A,
STARD9, RPS6KA5, MAX, NAALADL1, POLA1, PRDM4, PIDD1, FUT4, HBS1L, PRPF31, EAPP, HDX, RNPEP, DEGS2, ZNF749, USP28, CDK4, EXPH5, RFC3, WASH3P, ZBED8, DDX19B, C1orf220, PSD3, AKAP17A,
ADAT2, KDM6B, ZNF546, DCPS, ZFP82, NEIL1, PCM1, BTN2A1, ZCCHC2, ZNRF2P1, TNNC1, TRAPPC8, CCDC174, GSDMB, PRDM10, TBC1D3, GGA2, TNRC6B, RBBP4, MICAL3, ZSCAN32, ANKDD1A, PPM1H, HMGB1, TRMT2A,
NSD2, TFAM, CEP295, R3HCC1L, ING2, MBD5, P4HA3, API5, PCDHGB1, DDHD1, AFG3L1P, LINC00526, WDR5B, NFYA, HELQ, DCLRE1C, C9orf72, ZNF484, NRDE2, DCAF13P3, CENPC, USP30, DONSON, ZNF136, DAZAP1,
NTF3, GABPB1-AS1, SCAF11, GPR171, USP4, KRT8P45, PHF21A, IARS1, ZNF738, ARHGAP29, SRSF3, PMS2P10, VPS54, WDR20, RICTOR, LRRC70, CERKL, UBTD2, RPL4, GPM6A, POP1, GOLGA4, GATAD1, TIGD6, CAPN7,
ABCC10, MBIP, ZNF532, ARHGEF40, TNPO3, FGF14, ATRIP, MLH1, KAT7, ZFAND2B, HIRIP3, CDC23, NIPAL3, CDC25B, DIS3L2, ARMCX4, ZNF234, ACADSB, NACAD, ZNF273, SUGP1, NAE1, NOL10, ZNF197, CBLL1,
ZNF397, TRAK1, ZNF318, GTF3C4, NRXN3, POM121L8P, NCOA5, BLTP3A, KRT19, SNRNP40, ZIC1, RBCK1, RABGAP1L, JUN, RCC1L, PDCD6IPP2, SYCP2, TRIM13, STKLD1, UTP14A, L3MBTL2, TPM4, RNF103, LRRC58, MKLN1,
AGO4, GPBP1, ZNF506, LOC81691, DNA2, HDAC2, JADE1, ZNF33A, NKX2-1, FBXO11, ABHD13, SETD6, LOC256374, LAMC1, RNF166, PSMD9, SP2, ZCCHC8, SPSB2, REPS1, ABCC5, RAD54L2, USP3, DDX5, TTC33,
RPS8, NEBL, ZNF777, SEPTIN12, KRTCAP3, ELF2, AFTPH, ZNF75D, RGL2, TTC27, MORC2, AASDH, ABHD18, MBTPS1, DCP2, RFLNB, AGO2, EVA1C, BTNL2, NSUN5P1, POLH, TUBD1, HSF2, C2orf92, CPN2,
NPIPA5, HNRNPR, AKAP12, HEATR3, POLK, ZNF93, IST1, PIKFYVE, UPF3A, CNEP1R1, USF3, NKAPP1, UNC79, PAXBP1, CA3, FHIP2A, LRRC40, CEP152, GNE, SEMA4C, KIF25, ZNF410, BACH2, PCDHA5, EPCIP-AS1,
TRIM17, EGFL8, SOX12, BRAT1, LY6G5B, ADAM17, HSPB7, LOC100240734, TRIM11, RNF148, PREB, CA9, SSTR2, PAQR3, LINS1, HIPK1, RPL3P2, TNRC6A, TYW5, NAA35, NANOGP1, RABGGTB, C14orf132, NFKBIA, KDM7A,
RBM5, USP13, DELE1, GUSBP3, TUT4, TRPM7, GARRE1, IGF2BP2, DPH7, GABPB1-IT1, SNCAIP, PTCD1, MST1, PIGL, HLTF, LOC389765, PISD, GID8, UBAP2, CCDC18, TRIM7, ANKRA2, ATF1, MINDY2, ANKRD23,
CEP83-DT, ARAF, GABRA6, CEP131, POLD3, ZNF224, OSBPL2, TNRC6C, COL7A1, ACAP2, PANK3, ATG4B, GLIDR, ECHDC3, NFATC2IP, ST7-OT3, CKAP5, CCNG2, ILF3-DT, EDRF1, MAGOHB, KRT18P65, AAAS, ZDHHC13, RIC1,
LINC01000, KLHL3, AKT2, RBM41, CNTLN, ANP32A, KLHL24, MAP2K3, ZNF445, GP6, ZNF709, TSPAN15, SFI1, POLG, FLJ37201, CNOT8, ZFX, BEGAIN, SFMBT1, FBXL20, SRRM2, NFIX, PIBF1, CTBS, DKC1,
VPS35L, ZKSCAN8, ETV1, NPEPL1, STRADA, CPLX4, EIF1AX, TMEM259, ARFGAP3, CSTF1, NCAPG2, TCAIM, NTM, ZNF160, PODNL1, INTS11, LINC01089, BAGE, SPDYE5, TWNK, CCDC171, CHD9, RASSF1, PPARG, ZNF14,
USP16, SCAND3, LRRC47, SGF29, FAAH2, VPS52, NMNAT2, ING4, LOC100131471, ARB2A, LOC646670, AUP1, ZNF251, TSPAN9, ULK3, CPT1B, GPHRB, NELFCD, LIMA1, GALNT4, WDR70, MTMR1, SALL2, MTRFR, NCBP3,
ANKRD36B, CEP120, RPL11, THUMPD1, FLJ20712, DLG1, MADD, ATG2B, GCNA, POMT1, NAGA, ZNF76, PCID2, C14orf93, DNAJC12, CEP97, SMAD5, HSPA14, PMS2P3, PRPF40A, PCDHA1, SEC62, CAD, XAGE3, UCKL1,
SELENOI, SPSB3, SLX4, SYNCRIP, PTCH1, DDX17, CEP85L, SKIC3, GOLGA6L5P, SDF4, ATXN2L, MIER1, H3C3, BORA, ITGBL1, TAF1D, LARS1, COL28A1, EIF4EBP2, TAF7, FANCE, FBXL3, TRAPPC2, USP36, TXNDC16,
KATNA1, TAFAZZIN, TIA1, PER1, QRICH2, TTC5, AMMECR1, TSPAN1, ANKRD36BP2, ERCC4, IQCB1, APRG1, SLC25A44, CDK13, SRCAP, NFYC-AS1, ZNF609, ARHGEF10L, EDEM2, DMTF1, COMP, PRORSD1P, MAGI1, PLCL2, EIF4ENIF1,
ZNF660, IRF6, PCDHGC3, NFIB, EIF3A, VPS13C, TFAP2E, CLCN2, BMPR1A, PPHLN1, MRM2, RAB26, ADAM22, WDR59, ZNF227, CPEB4, FBXL22, S100PBP, SEC13
